Gene set: GOBP_NEGATIVE_REGULATION_OF_BROWN_FAT_CELL_DIFFERENTIATION
Species: Homo sapiens
Database: MSigDB 2026.2.Hs, GO biological process
Description: negative regulation of brown fat cell differentiation
Exact source: GO:1903444

Members (7):
BCAT2, EP300, FLCN, MIR128-1, PIN1, SLC7A10, TRPV4
